Transcription factor: ZNF746 (zinc finger protein 746)
Species: Homo sapiens
Database: ChEA3 tissue library, brain
Content: genes co-expressed with the factor in samples of this tissue

Co-expressed genes (300):
ABCC4, CD274, UBL4B, AC079781.7, RP11-615J4.4, NBPF22P, SENP3, MLH3, CTD-2012B7.1, PLEC, GAPDHP42, NRXN3, OR10G8, STRN4, ANHX, MFAP3, LSM14B, RP11-97C18.1, MICAL3, TRGV9, SPEG, CTD-2540L5.9, RP11-958N24.1, INTS1, CENPT,
UBE4A, ATG2A, LASP1, MTATP6P11, RP11-1212A22.1, PRRC2A, ARHGEF1, PACS1, ZSWIM8, TAOK2, TRIO, GOLGA4, CEP295NL, PTPRS, RP11-131O15.2, C2orf69P2, PPP1R11P2, TNRC18, VARS1, PKD1P1, ZNF229, TTC7A, FBXL21P, LZTR1, RAPGEF1,
CTD-2651C21.3, ARMH4, RDH12, IDUA, GARNL3, SMG1, GAK, KMT2D, SCAF1, ATG13, HTT, IKZF5, ACTB, GPC1, CDH24, UNC93B2, LDB1, CTD-3088G3.4, FLII, LENG8, CTD-2561J22.1, OBSCN, ZNF625-ZNF20, CHST3, CEP164,
JMJD7, EIF4G1, C12orf42, WNK2, CICP16, SEC31B, ZNF335, H6PD, AGRN, VANGL1, PKD1P6, NDOR1, MTCO3P11, ZNF784, CACNA1C, MGRN1, TSSK5P, HNRNPL, CDK9, SIPA1L1, RHOF, CANX, PKD1P5, FAM168A, RP11-680G24.4,
FURIN, URGCP, AC009237.10, MAN1B1, EXTL3, BAG6, EPHA5, RP11-1281K21.1, CRIPAK, ZNF296, EXOC7, DCHS1, AC009237.17, AC009238.7, ANAPC2, CTD-2290C23.1, NUMA1, AKT1, CCAR2, TESK1, BCL9L, NPIPA1, SLC34A3, NUDT18, SELENON,
INPPL1, ZNF512B, PLBD2, RHBDD3, RP11-5N11.1, NYNRIN, RP11-185O21.1, CELSR3, ADAR, GRIPAP1, ABCA3, LLGL1, CAMSAP3, BLTP2, PRSS51, PRKAG3, UBE2CP4, PCDHB12, MGAT4B, RNF213, SLC16A13, FMNL1, FOSL2, GRK2, LMTK3,
RPTOR, CLIP2, ZMIZ2, RAVER1, UPF1, TARBP1, FUBP3, HDAC10, RP11-12A20.13, UBA1, SBF1P1, HOOK2, ACTBP6, JRK, RP3-481A17.1, PRKCSH, SUN1, FKBP9, OGFR, WNK1, CUL7, NOL6, POM121, SIK2, PLXNB2,
U2AF2, KRT8P9, RPSAP66, NDST1, SMG5, IRF2BP1, RPS23P9, DMPK, CACNA1G, SND1, KIF12, RP11-241F15.7, HCFC1, PKM, ACTN4, CHTF18, GOLPH3, CAPN5, PSMD2, AC016831.6, KRTAP5-1, PRRC2B, PKMP1, MTCL2, PROM1,
OR6K1P, ANKRD30BL, NDUFV1, NCOR2, CACNA1B, NCKAP5L, INPP4A, CICP14, RELA, MBD1, TRIM11, PPFIA3, KIFC3, UBAP2L, ZFP41, ARHGDIA, RP11-815J4.7, PPP6R1, PLEKHG5, RP11-989E6.13, NBEAL2, RP11-59K5.1, CHERP, TFE3, CTNND1,
NLGN2, PHF1, ABCB8, GALNT2, SCGB3A2, LRP1, STAT3, UBR4, RUSF1, NACC1, MAZ, FHIP2A, TRIM28, LRRC20, ADAMTS10, CRTC2, ADAT3, ABHD16B, TTYH3, SLC22A23, TNFRSF21, FZR1, NPIPB5, LHB, SEMA4B,
MAST1, MTOR, FEZF2, SLC7A5, PICK1, NUTM2D, RP11-340I6.4, SYNGAP1, C15orf62, MSN, CARM1, ZNF148, CTC-281F24.5, LHFPL2, MEGF8, HECTD1, ADD1, AL356585.1, AL356585.2, SREBF2, CTBP1, CTD-3214H19.12, RP11-494K3.2, DVL3, FAM201B,
IL15RA, DCAF8, RAI1, TEX44, PLCG1, FOXK1, PTPN23, SZT2, RP11-551G24.3, NDUFA10, LRBA, FAM20B, PITPNM2, BSG, JAKMIP3, RIMBP3B, CACHD1, MYO9B, TUBGCP6, GBF1, ADGRL1, MAPKBP1, HECTD4, MIB2, B4GALNT1
